Organism: Xenopus laevis
Source: Alliance of Genome Resources disease annotations
Further genes annotated only to more specific terms: 454
Evidence codes: IEA electronic annotation

Associated genes (9):
- b2m.S (beta-2-microglobulin S homeolog): marker via orthology, IEA based on B2M (Hsa)
- slc11a1.L (solute carrier family 11 member 1 L homeolog): implicated via orthology, IEA based on SLC11A1 (Hsa)
- il18.S (interleukin 18 gene 1 S homeolog): marker via orthology, IEA based on IL18 (Hsa)
- prf1.L (perforin 1 L homeolog): implicated via orthology, IEA based on PRF1 (Hsa)
- stat3.L (signal transducer and activator of transcription 3 gene 1 L homeolog): implicated via orthology, IEA based on STAT3 (Hsa)
- fas.S (Fas cell surface death receptor S homeolog): implicated via orthology, IEA based on FAS (Hsa)
- b2m.L (beta-2-microglobulin L homeolog): marker via orthology, IEA based on B2M (Hsa)
- tap2.L (transporter 2, ATP-binding cassette, sub-family B (MDR/TAP) L homeolog): implicated via orthology, IEA based on TAP2 (Hsa)
- il18.L (interleukin 18 gene 1 L homeolog): marker via orthology, IEA based on IL18 (Hsa)

Disease: lymphoproliferative syndrome
A primary immunodeficiency disease characterized by immune dysregulation typically after viral infection, usually associated with Epstein-Barr viral infection.
Identifier: DOID:0060704
Synonyms: combined immunodeficiency due to ITK deficiency; Duncan's syndrome; Duncan disease; EBVS; Epstein Barr Virus Induced Lymphoproliferative Disease In Males; Epstein Barr Virus Infection, Familial Fatal
Parent terms: is a primary immunodeficiency disease; is a lymphatic system disease; is a Immunoproliferative Disorders
Child terms with annotated genes: lymphoma (325); X-linked lymphoproliferative syndrome 2 (2); lymphoproliferative syndrome 1 (1); lymphoplasmacytic lymphoma (12); X-linked immunodeficiency with magnesium defect, Epstein-Barr virus infection, and neoplasia (2); sarcoidosis (76); agammaglobulinemia (51); plasmacytoma (6); autoimmune lymphoproliferative syndrome (11); infectious mononucleosis (9); Granuloma (10); Lymphangiomyoma (26); multiple myeloma (110)
